Disease: Biotin-Responsive Encephalopathy
Species: Homo sapiens
Database: DisGeNET, curated associations
UMLS: C0751780
Class: Disease or Syndrome

Associated genes (17):
- CHD2 (chromodomain helicase DNA binding protein 2): score 0.30; CTD; 0 papers
- ATN1 (atrophin 1): score 0.30; CTD; 0 papers
- KCNC1 (potassium voltage-gated channel subfamily C member 1): score 0.30; CTD; 1 papers
- NEU1 (neuraminidase 1): score 0.30; CTD; 1 papers
- SERPINI1 (serpin family I member 1): score 0.30; CTD; 1 papers
- PRNP (prion protein (Kanno blood group)): score 0.30; CTD; 1 papers
- TSC1 (TSC complex subunit 1): score 0.30; CTD; 1 papers
- EPM2A (EPM2A glucan phosphatase, laforin): score 0.30; CTD; 1 papers
- GOSR2 (golgi SNAP receptor complex member 2): score 0.30; CTD; 0 papers
- CERS1 (ceramide synthase 1): score 0.30; CTD; 0 papers
- AFG3L2 (AFG3 like matrix AAA peptidase subunit 2): score 0.30; CTD; 1 papers
- SACS (sacsin molecular chaperone): score 0.30; CTD; 1 papers
- CLN6 (CLN6 transmembrane ER protein): score 0.30; CTD; 1 papers
- PRDM8 (PR/SET domain 8): score 0.30; CTD; 0 papers
- TBC1D24 (TBC1 domain family member 24): score 0.30; CTD; 1 papers
- LMNB2 (lamin B2): score 0.30; CTD; 0 papers
- NHLRC1 (NHL repeat containing E3 ubiquitin protein ligase 1): score 0.30; CTD; 1 papers
